Organism: Homo sapiens
Source: ChEA3 tissue library, hematopoietic
Content: genes co-expressed with the factor in samples of this tissue

Co-expressed genes (300):
ZNF117, CTB-164L20.1, RP11-141C7.5, NFS1, RP11-106D4.3, TCFL5, IFIT5, DEUP1, RP11-35N6.6, EIF4E, ANTXRLP1, RP11-257K9.8, PLCH1, CACNB1, NUDT19P3, KCNJ13, ANTXRL, AP5M1, FAIM, PRAMEF19, RP11-321E2.8, IMMT, RP11-45J1.1, RP11-267D19.2, RP11-1012A1.4,
MIA, MICAL1, CCDC192, RFX5, ISCA1P6, AGPAT3, EIF2B4, FAM216B, FAM32BP, RP4-533D7.3, CASP3P1, EZH2P1, AKR1B1P6, CH17-13I23.1, PLGLB2, EIF4EP5, ZKSCAN3, EIF4EBP3, ELL2P1, BTF3P12, INVS, ISCA1P1, ARPP21, ATP6V1C2, RCAN3,
GSDMC, PSMG4, RP11-242C24.3, ZNF154, SH3GL1, SPTLC1P1, TMEM243, RP11-43F13.1, DDAH2, UBE2Q2P2, TBCCD1, RP11-446P9.1, COL9A3, PMPCB, TRAV8-2, EIF4EP3, VPS53, SAMD9L, TMA16P1, CCDC88C, RP4-614C10.3, PDXDC2P, IMMTP1, CHCHD3, FMO10P,
CASP3, CHCHD3P1, TIA1, KMT2A, WDFY4, FUNDC2, AKR1B1P8, TAF9BP2, PCDHA5, ACBD6, WFDC3, PLXNA3, PGA3, ADAM1B, SLC41A3, LEF1, RCN1P2, CICP12, BBS2, RP11-77H9.1, ANGPT4, SPPL2C, DR1, ELK4, ENTPD4,
ABHD3, FRMPD1, HSD17B11, CRIPTOP1, RP4-800M22.2, GRID1, PGBD4P5, SRIP1, PRSS56, OR4N4, IFNNP, AC092718.1, UGT1A2P, RP11-693I21.1, RP11-448N3.1, RP11-432M8.13, RP11-321E2.2, RP11-15H7.2, EIF5AL1, DHRS7C, AC171558.1, DEFB118, HMGB3P3, PPP1R2P1, CACNG1,
SYNPO2L, AC012493.1, RP11-273P3.1, PIDD1, RP11-398J16.1, KRTAP10-8, RP11-168P6.2, GRAMD2A, MAN1A2P1, DDX53, PIGP, ALG1L14P, HNRNPRP1, TTC39DP, TANGO6, SPDYE9, ANKRD65, PLA2G4C, SOD1P1, SPDYE8, MYRIP, SPDYE11, LONRF2, CSGALNACT1, EZH2,
GMCL1P2, SYT11, CA6, RP1-309K20.6, MRNIP, RP11-47I22.4, RNMT, PMAIP1, GTF2IRD1, CHST6, C3orf49, ELL2P2, TRHDE, ACSM2A, TAF7, Z98941.1, ACTR6, MTND4P33, RP11-568J23.1, RP4-800G7.2, DCTN6, BMS1P3, TMEM119, UTP3, SIGLEC11,
ZNF283, RAB11FIP3, NOM1, PGAM1P5, RP11-454F8.2, ZNF33A, FANCD2OS, TENT4B, A1BG, CCDC157, SYNC, RP11-505K9.3, MRPS23, RALBP1, CCSER2, TP53AIP1, OR1N2, IPO5P1, OR1J4, ADAMTS17, CD38, RP11-568K15.1, PPP1R2P2, CYP4B1, NPM1P32,
RP11-463M14.1, ZNF320, RP11-613H2.2, SNRPGP16, RP11-814E24.1, CTD-2561J22.1, ZIK1P1, LRRC2, ATP6V1G1, ARL2BPP6, SLC25A34, SPAAR, ARLN, CDC42SE2, KRT89P, AC106901.1, SV2C, AP005242.1, OR2T34, CICP3, RP11-496D1.2, GCNT1P1, SLC9B1, RPL10AP2, MRPL44,
AL138706.1, SUPT20HL2, MAFK, GOSR1, KRTAP10-4, ULK4P1, DSTNP4, TSC2, SRSF10P1, OR7E116P, EI24P4, RPL7P30, OSGIN1, NPM1P30, CEACAM19, RP11-155G15.3, HOATZ, NPM1P47, ANKRD20A19P, CGB8, ZNF962P, BMS1P1, EPHA3, HSD3BP2, ZDHHC8BP,
MTND3P12, SMIM22, RP11-231P20.2, PMCHL1, PFDN4, DSTNP2, ADAM29, NAA35, HMGB1P39, RP11-209M4.1, GLIPR1L2, TNIP3, TAFA2, TOP6BL, ASIC1, RBPJL, ATP5PBP2, DZANK1, SPDYE12, PCDHGA5, SLC35A3, ISCA1P3, GPATCH2L, IGLVV-58, LBH,
LGI1, SNCAIP, UNC13A, GUCA1A, TUBA3GP, RP11-541E12.1, XIAP, GLB1L2, MOGAT3, LINC01347, RP11-62G11.1, RASSF6, DNAJC22, HNRNPA1P31, RGS17, FAUP1, RP11-112N19.1, ZBTB7C, GAREM2, ZNF839, FUT9, ESR2, RP11-44F14.1, LRRC56, BHMT

Transcription factor: ZSCAN18 (zinc finger and SCAN domain containing 18)
